Organism: Gallus gallus
Source: Gene Ontology annotations
Aspect: cellular component
Evidence codes: IBA biological aspect of ancestor; IEA electronic annotation

Genes annotated directly (2):
- A0A8V0ZI40: part of, IBA; IEA
- ITGB1: part of, IEA

GO term: integrin alpha5-beta1 complex
An integrin complex that comprises one alpha5 subunit and one beta1 subunit.
Identifier: GO:0034674
Synonyms: alpha5-beta1 integrin complex; VLA-5 complex
Parent terms: is a integrin complex
